InterPro Predicted Protein Domain Annotations
Organism: Homo sapiens
Source: Harmonizome
Protein domains predicted for gene products based on sequence similarity to known domain signatures

## Calcium homeostasis modulator protein 1
Genes: CALHM1

## Squalene/phytoene synthase
Genes: FDFT1, NDUFAF6

## Mitochondrial Na(+)/H(+) exchanger NHA2
Genes: SLC9B2

## Transcription factor, MADS-box
Genes: MEF2A, MEF2B, MEF2C, MEF2D, SRF

## Histone RNA stem-loop-binding protein SLBP1/SLBP2
Genes: SLBP

## Peptidase S59, nucleoporin
Genes: NUP98

## Inositol 1,4,5-trisphosphate-binding protein receptor
Genes: ITPR1, ITPR2, ITPR3

## Interleukin-10/19/20/24/26 family
Genes: IL10, IL19, IL20, IL24, IL26

## DNA-directed DNA-polymerase, family A, mitochondria
Genes: POLG

## Surfeit locus 2
Genes: SURF2

## Glucose-methanol-choline oxidoreductase, N-terminal
Genes: CHDH

## Tumour necrosis factor receptor 5
Genes: CD40

## tRNA methyltransferase TRM10-type domain
Genes: TRMT10A, TRMT10B, TRMT10C

## Protein of unknown function DUF4577
Genes: LSMEM1

## Ribosomal protein L53, mitochondrial
Genes: MRPL53

## Protein FAM184B
Genes: FAM184B

## GPCR, family 3, metabotropic glutamate receptor 3
Genes: GRM3

## FCP1-like phosphatase, phosphatase domain
Genes: CTDP1

## TATA element modulatory factor 1 TATA binding
Genes: TMF1

## GPCR, family 2, corticotropin releasing factor receptor, type 2
Genes: CRHR2

## Haem oxygenase-like
Genes: HMOX1, HMOX2

## Nerve growth factor conserved site
Genes: BDNF, NGF, NTF3, NTF4

## H/ACA ribonucleoprotein complex, subunit Gar1
Genes: GAR1

## Lamin-B receptor of TUDOR domain
Genes: LBR

## Fibroblast growth factor 9
Genes: FGF9

## Isochorismatase-like
Genes: ISOC1, ISOC2

## Carbohydrate binding module family 20
Genes: EPM2A, GPCPD1, STBD1

## Immunoglobulin J chain
Genes: JCHAIN

## G patch domain-containing protein 2
Genes: GPATCH2, GPATCH2L

## Platelet-derived growth factor, N-terminal
Genes: PDGFA, PDGFB

